Organism: Homo sapiens
Source: ChEA3 tissue library, lung
Content: genes co-expressed with the factor in samples of this tissue

Co-expressed genes (300):
ZC3H11A, DESI2, DHX9, SP1, ZNF664, PUM2, ADAR, KIDINS220, SUCO, TPR, DYRK1A, CAMSAP2, TOP2B, FAM20B, ARHGEF11, PDS5A, GTF2I, SETD2, MED13, ZBTB44, ASH1L, JADE3, FUBP1, ZKSCAN8, HNRNPA3,
CEP350, FNBP1L, CREBZF, SMAD4, ZNF704, EDEM3, CD46, UHMK1, RAVER2, UBR3, MED13L, CERS6, FEM1B, PPP4R2, KLHL23, ZBTB41, SMG7, BCOR, NR2C2, ZBTB5, RP11-488L18.6, LPGAT1, LMTK2, MATR3, SPIN1,
ZNF510, PPP4R3A, CASD1, ATP1A1, PIP4K2B, USP24, BCLAF1, RPRD1A, ZNF24, WNK1, CCSAP, MAGI3, PDIK1L, UBP1, HNRNPA1, NSD1, PATZ1, SEPHS1, STRN, DICER1, HIP1, MED14, SLK, HMGB3P10, WDFY3,
TOMM20, ZDHHC20, ATXN1L, HNRNPU, SP3, ZMYM4, AHCTF1, CPNE3, FAM168B, ARPP19, DDX6, ZNF189, AKAP11, STOX2, ARFGEF2, TET3, HNRNPR, MTR, PI4K2B, MIER3, UBQLN4, ATP11A, CTPS2, PHB1P6, TAF5L,
PAFAH1B1, UNC13B, PHF10, EPC2, BLTP2, DOP1A, APPL1, ABCD3, EIF4B, AFDN, NUP133, TUBB2B, NCOA2, RBM26, ZMYM2, FOXD4L1, CPSF7, RLIM, CHD8, ITPR3, ZNF678, PURB, SF3B1, FBXO11, RBAK,
VPS54, KIF1B, RBM47, SMC1A, SERTAD4, HOOK1, CNOT1, F11R, ALDH5A1, NUP58, CASK, PBRM1, SCYL2, EFCAB14, PHF2, MAML1, CTNNB1, PLEKHA7, SORT1, HUWE1, ZMYND11, NUFIP2, ZNF592, TARBP1, RBM12,
PRRC2C, WDR82, ZNF285BP, ZNF609, PRKCI, USP25, GPD1L, DDX3X, LRIT3, RAPH1, CCDC6, DDX17, PKP4, MYO1D, KMT5B, DOCK9, TXNDC16, RAB11FIP2, GABPA, ZNF318, WDR26, ZBTB39, CTNND1, ADNP2, MEX3A,
CHML, KLHDC10, PRR14L, C1orf116, CLOCK, TNKS2, RAP2A, AFF1, PPP2R5A, PTPRF, ARL5A, SRSF1, DCAF12, NEBL, ARHGAP35, PLCH1, TRAPPC11, EPB41, CMTM4, VEZF1, EP300, USP54, ZNF84, FMNL2, WWC3,
TRIP12, SCARB2, NAB1, ARFGEF1, RALGAPB, VANGL2, CNR1, MFHAS1, INO80, CHD6, ARHGAP12, AC017104.4, ZNRF3, KDM5B, NF1, IRX5, PDCD6IP, EPB41L5, AP1G1, SPAG9, RP11-325P15.1, TP53BP2, CDC42BPA, DCAF12L1, RPS15AP36,
FAM199X, KIAA0232, TCF20, EXOC8, DLG3, NCOA6, LRP6, BAZ1B, GCNT2, RBM12B, LIMD1, PATJ, WWC2, TJP1, XPO7, SLC10A5, RAPGEF5, HOXD13, POU2AF3, PANK3, SMC4, CD2AP, HELT, SPEN, NUMA1,
SOS2, MYO5C, KMT2D, BLTP1, SRRM5, ESRP2, CDH1, PPP1R13B, GPBP1L1, CLASP2, C5orf24, UTS2R, UBE2Q1, LATS1, STX6, IPO9, ANKRD17, PHF3, PTPN13, RANBP2, YOD1, RNF169, ZBTB33, ZCCHC14, WDR11,
HTT, MYO1B, ARHGEF5, ECPAS, RP5-862P8.2, SH3RF1, WAC, ELK4, NUCKS1, RP11-565J7.1, AC090286.2, ABLIM1, KDM4A, BRPF3, HSD17B4, SETD5, AL022345.7, ANKRD6, C2CD5, LRBA, AFF4, MLLT6, EIF4EBP2, SMARCA5, ARHGAP32

Transcription factor: POGK (pogo transposable element derived with KRAB domain)
